Organism: Macaca mulatta
Source: Gene Ontology annotations
Aspect: cellular component
Evidence codes: IBA biological aspect of ancestor; IEA electronic annotation; ISS sequence or structural similarity

Genes annotated directly (6):
- PTGDS (prostaglandin D2 synthase): located in, IEA; ISS
- LRAT (lecithin retinol acyltransferase): is active in, IBA | located in, IEA
- CKAP4 (cytoskeleton associated protein 4): is active in, IBA | located in, IEA
- SEC62 (SEC62 homolog, preprotein translocation factor): located in, ISS
- HGFAC (HGF activator): is active in, IBA | located in, IEA
- F12 (coagulation factor XII): is active in, IBA

Genes annotated directly: located in, IEA (33):
CA4, RANGRF, FKRP, RPS28, PLOD3, RPS23, PSEN1, STAU1, SPPL3, SYNE3, RPS21, TMCC1, LOC704394, HM13, CDKAL1, A0A5F8ADS7, RPL27, MYOC, RPS29, A0A5F8AF04, RPL18, A0A5F8AKE5, TMEM97, HCRT, SUCO,
LOC710287, A0A1D5Q9Q2, PLOD2, A0A1D5QKP7, ZC3H12A, CCDC47, RPN1, RPL6

Further genes annotated to more specific terms (13):
- SEC63 (SEC63 homolog, protein translocation regulator)
- PLOD1 (procollagen-lysine,2-oxoglutarate 5-dioxygenase 1)
- LRPAP1 (LDL receptor related protein associated protein 1)
- EPM2A (EPM2A glucan phosphatase, laforin)
- SEC61A1 (SEC61 translocon subunit alpha 1)
- MACO1 (macoilin 1)
- UBA1 (ubiquitin like modifier activating enzyme 1)
- SEC61B (SEC61 translocon subunit beta)
- ALG5 (ALG5 dolichyl-phosphate beta-glucosyltransferase)
- SEC61G (SEC61 translocon subunit gamma)
- PI4KB (phosphatidylinositol 4-kinase beta)
- SRPRB (SRP receptor subunit beta)
- SRPRA (SRP receptor subunit alpha)

GO term: rough endoplasmic reticulum
The rough (or granular) endoplasmic reticulum (ER) has ribosomes adhering to the outer surface; the ribosomes are the site of translation of the mRNA for those proteins which are either to be retained within the cisternae (ER-resident proteins), the proteins of the lysosomes, or the proteins destined for export from the cell. Glycoproteins undergo their initial glycosylation within the cisternae.
Identifier: GO:0005791
Synonyms: RER; rough ER
Parent terms: is a endoplasmic reticulum
Child terms with annotated genes: rough endoplasmic reticulum membrane (17); rough endoplasmic reticulum lumen (1)
